Organism: Homo sapiens
Source: Probes & Drugs

Targets (4):
- GRIA1 (glutamate ionotropic receptor AMPA type subunit 1): antagonist; drug target
- GRIA3 (glutamate ionotropic receptor AMPA type subunit 3): antagonist; drug target
- GRIA4 (glutamate ionotropic receptor AMPA type subunit 4): antagonist; drug target
- GRIA2 (glutamate ionotropic receptor AMPA type subunit 2): antagonist; drug target

Compound: Selurampanel
